# Meier-Gorlin syndrome 7

Organism: Xenopus tropicalis
Source: Alliance of Genome Resources disease annotations
Evidence codes: IEA electronic annotation

A Meier-Gorlin syndrome that has material basis in homozygous or compound heterozygous mutation in the CDC45 gene on chromosome 22q11.

Associated genes (1):
- cdc45 (cell division cycle 45): implicated via orthology, IEA based on CDC45 (Hsa)

Identifier: DOID:0080518
Synonyms: CDC45-RELATED CONDITION; MGORS7
Parent terms: is a autosomal recessive disease; is a Meier-Gorlin syndrome
